# SOX9

Organism: Homo sapiens
Source: Harmonizome dataset JASPAR Predicted Transcription Factor Targets
Set type: transcription factor
Association: target gene-transcription factor associations predicted using known transcription factor binding site motifs
Measurement: association by computational motif search

SRY (sex determining region Y)-box 9. The protein encoded by this gene recognizes the sequence CCTTGAG along with other members of the HMG-box class DNA-binding proteins. It acts during chondrocyte differentiation and, with steroidogenic factor 1, regulates transcription of the anti-Muellerian hormone (AMH) gene. Deficiencies lead to the skeletal malformation syndrome campomelic dysplasia, frequently with sex reversal. [provided by RefSeq, Jul 2008] (NCBI Entrez Gene Database, 6662)

Genes (102):
ACP7 ADM ANKS1A ATP6V1G2-DDX39B AVPR1A BRD2 C10orf53 C6orf163 CCDC178 CDR1 CLCN3 CLDN2 COL15A1 CSTL1 CTDNEP1 CYP21A2 DDX39B DIO2 EHMT2 EIF2B5 ESPN FAAH2 FASTKD2 FBXO22-AS1 FBXW11
FCGR1BP FLOT1 GIMAP6 GNL1 GPHRB GTPBP6 HCG26 HCP5 HLA-E ISL1 KCNIP4-IT1 KLHL41 LCE2A LCMT2 LHCGR LIMS1 LINC00685 LOC401242 LRRC7 LSM2 MATR3 MECOM MEF2A MFSD11 MILR1
MIPOL1 MIR3648-1 MIR3687-1 MIR4280 MIR889 MSMB NBPF14 NEU1 OR2AG2 OR51T1 OR5D13 OR6C70 P3H2 PATL2 POFUT3 POMGNT2 PPP2R2B PRRC2A PSMC4 PTCHD4 REXO1L1P REXO1L2P RFLNB RNF138P1 RNF39
SCAP SH3GL3 SLC25A26 SLC35E4 SNHG4 SNORD78 SPANXA2-OT1 TCEANC2 TCF19 TDRP TFCP2L1 TNF TNXB TRARG1 TRIM26 TRIM40 TTC1 TTC4 UBN1 UIMC1 USH2A VARS1 WASF2 WASHC2A ZBP1
ZCCHC17 ZFP57

Link: http://www.ncbi.nlm.nih.gov/gene/6662
